# CCGAGGC

Organism: Mus musculus
Source: miEAA, miRBase Seed family mature

microRNAs (1):
- mmu-miR-1188-3p
